Organism: Homo sapiens
Source: MSigDB 2026.2.Hs, GO molecular function

Members (82):
- AEN (apoptosis enhancing nuclease)
- ALKBH1 (alkB homolog 1, histone H2A dioxygenase)
- ANKLE1 (ankyrin repeat and LEM domain containing 1)
- APEX1 (apurinic/apyrimidinic endodeoxyribonuclease 1)
- APEX2 (apurinic/apyrimidinic endodeoxyribonuclease 2)
- APLF (aprataxin and PNKP like factor)
- ASTE1 (asteroid structure-specific endonuclease 1)
- BIVM (basic, immunoglobulin-like variable motif containing)
- DCLRE1A (DNA cross-link repair 1A)
- DCLRE1B (DNA cross-link repair 1B)
- DCLRE1C (DNA cross-link repair 1C)
- DFFB (DNA fragmentation factor subunit beta)
- DICER1 (dicer 1, ribonuclease III)
- DNA2 (DNA replication helicase/nuclease 2)
- DNASE1 (deoxyribonuclease 1)
- DNASE1L1 (deoxyribonuclease 1 like 1)
- DNASE1L2 (deoxyribonuclease 1 like 2)
- DNASE1L3 (deoxyribonuclease 1L3)
- DNASE2 (deoxyribonuclease 2, lysosomal)
- DNASE2B (deoxyribonuclease 2 beta)
- EME1 (essential meiotic structure-specific endonuclease 1)
- EME2 (essential meiotic structure-specific endonuclease subunit 2)
- ENDOG (endonuclease G)
- ENDOV (endonuclease V)
- ERCC1 (ERCC excision repair 1, endonuclease non-catalytic subunit)
- ERCC4 (ERCC excision repair 4, endonuclease catalytic subunit)
- ERCC5 (ERCC excision repair 5, endonuclease)
- EXD2 (exonuclease 3'-5' domain containing 2)
- EXO1 (exonuclease 1)
- EXO5 (exonuclease 5)
- EXOG (exo/endonuclease G)
- FAN1 (FANCD2 and FANCI associated nuclease 1)
- FEN1 (flap structure-specific endonuclease 1)
- GEN1 (GEN1 structure-specific endonuclease)
- HMGA1 (high mobility group AT-hook 1)
- HMGA2 (high mobility group AT-hook 2)
- ISG20 (interferon stimulated exonuclease gene 20)
- MBD4 (methyl-CpG binding domain 4, DNA glycosylase)
- MEIOB (meiosis specific with OB-fold)
- MGME1 (mitochondrial genome maintenance exonuclease 1)
- MLH1 (mutL homolog 1)
- MRE11 (MRE11 double strand break repair nuclease)
- MUS81 (MUS81 structure-specific endonuclease subunit)
- N4BP2 (NEDD4 binding protein 2)
- NEIL1 (nei like DNA glycosylase 1)
- NEIL2 (nei like DNA glycosylase 2)
- NEIL3 (nei like DNA glycosylase 3)
- NME1 (NME/NM23 nucleoside diphosphate kinase 1)
- NME5 (NME/NM23 family member 5)
- NME7 (NME/NM23 family member 7)
- NME8 (NME/NM23 family member 8)
- NTHL1 (nth like DNA glycosylase 1)
- OGG1 (8-oxoguanine DNA glycosylase)
- PLD3 (phospholipase D family member 3)
- PLD4 (phospholipase D family member 4)
- PMS1 (PMS1 homolog 1, mismatch repair system component)
- PMS2 (PMS1 homolog 2, mismatch repair system component)
- POLB (DNA polymerase beta)
- POLD1 (DNA polymerase delta 1, catalytic subunit)
- POLE (DNA polymerase epsilon, catalytic subunit)
- POLG (DNA polymerase gamma, catalytic subunit)
- RAD50 (RAD50 double strand break repair protein)
- RAD51C (RAD51 paralog C)
- RAD9A (RAD9 checkpoint clamp component A)
- RAG1 (recombination activating 1)
- RBBP8 (RB binding protein 8, endonuclease)
- REXO2 (RNA exonuclease 2)
- RPS3 (ribosomal protein S3)
- SETMAR (SET and mariner transposase domain methyltransferase)
- SLX1A (structure-specific endonuclease subunit SLX1A)
- SLX1B (structure-specific endonuclease subunit SLX1B)
- SND1 (staphylococcal nuclease and tudor domain containing 1)
- SPO11 (SPO11 initiator of meiotic double strand breaks)
- TATDN1 (TatD DNase domain containing 1)
- TATDN3 (TatD DNase domain containing 3)
- TREX1 (three prime repair exonuclease 1)
- TREX2 (three prime repair exonuclease 2)
- XRCC1 (X-ray repair cross complementing 1)
- XRCC3 (X-ray repair cross complementing 3)
- XRCC5 (X-ray repair cross complementing 5)
- XRCC6 (X-ray repair cross complementing 6)
- ZRANB3 (zinc finger RANBP2-type containing 3)

Gene list: GOMF_DNA_NUCLEASE_ACTIVITY
DNA nuclease activity
Exact source: GO:0004536
